Organism: Homo sapiens
Source: Rat Genome Database disease ontology annotations
Evidence codes: EXP inferred from experiment; IAGP association of genotype and phenotype

Genes annotated directly (2):
- HFE (homeostatic iron regulator): IAGP from ClinVar PMID:10348824
- HJV (hemojuvelin BMP co-receptor): EXP from CTD

Further genes annotated to more specific terms (1):
- HAMP (hepcidin antimicrobial peptide)

Disease: hemochromatosis type 2
A hemochromatosis characterized by autosomal recessive inheritance of early onset of severe iron loading with symptoms including; hypogonadotropic hypogonadism, cardiomyopathy, arthropathy, and liver fibrosis or cirrhosis.
Identifier: DOID:0111034
Synonyms: HFE2; JH; JHH; juvenile hemochromatosis
Parent terms: is a hemochromatosis
Child terms with annotated genes: hemochromatosis type 2A (1); hemochromatosis type 2B (1)
